PMC3359119 F1
Homo sapiens, Enrichr library PFOCR Pathways 2023

Study: PMC3359119
Set type: genes read from a pathway figure of a published paper
Resource: https://pfocr.wikipathways.org/

Genes (17):
- DEPTOR (DEP domain containing MTOR interacting protein)
- EEF2K (eukaryotic elongation factor 2 kinase)
- EIF4E (eukaryotic translation initiation factor 4E)
- GSK3B (glycogen synthase kinase 3 beta)
- IRS1 (insulin receptor substrate 1)
- IRS2 (insulin receptor substrate 2)
- MAP4K3 (mitogen-activated protein kinase kinase kinase kinase 3)
- MLST8 (MTOR associated protein MLST8)
- MTOR (mechanistic target of rapamycin kinase)
- PDK1 (pyruvate dehydrogenase kinase 1)
- PPARA (peroxisome proliferator activated receptor alpha)
- PTEN (phosphatase and tensin homolog)
- RALA (RAS like proto-oncogene A)
- RHEB (Ras homolog, mTORC1 binding)
- RICTOR (RPTOR independent companion of MTOR complex 2)
- TSC1 (TSC complex subunit 1)
- TSC2 (TSC complex subunit 2)
